ABC transporters
Homo sapiens, miEAA, miRPathDB KEGG mature

microRNAs (3):
hsa-miR-223-3p, hsa-miR-548q, hsa-miR-5571-3p
